Organism: Caenorhabditis elegans
Source: TF2DNA, genes with a predicted binding site upstream (part 2 of 2)

Predicted targets, continued:
klf-3, klo-1, klp-12, kola-2, kreg-1, kvs-2, kxd-1, lact-1, lact-2, lag-1, lam-2, lbp-3, lbp-8, lec-11, let-413, let-502, let-526, let-70, let-767, let-92, lgc-16, lgc-22, lgc-27, lgc-31, lgc-38,
lgc-47, lgc-54, lgc-7, lgc-8, lgl-1, lid-1, lido-1, lido-14, lido-18, lido-3, lim-9, lin-23, lin-28, lin-31, lin-32, lin-40, lin-41, lin-46, lin-66, lipl-1, lipl-3, lipl-5, lipl-7, lips-11, lips-12,
lips-13, lips-16, lir-2, lit-1, lite-1, lmp-1, lmtr-3, lmtr-5, lon-2, lon-8, lov-1, lpr-4, lron-1, lsm-6, lsm-8, lst-4, lsy-27, ltd-1, M01B2.13, M01F1.4, M01F1.9, M01G12.7, M02F4.3, M03A1.8, M03C11.6,
M03D4.4, M05B5.1, M05D6.1, M05D6.3, M116.2, M142.8, M151.3, M151.9, M153.3, M28.4, M57.1, M7.8, madf-6, magu-3, mam-7, map-1, marb-1, math-3, math-39, math-4, math-48, mbl-1, mca-1, mcm-2, mcm-6,
mdt-22, mdt-29, mdt-6, mec-4, mec-7, med-2, mef-2, mei-1, mek-2, melo-3, mep-1, mes-1, mesp-1, mex-3, mfsc-1, mfsd-10, mfsd-11, mfsd-8.1, mig-15, mig-18, mig-2, mig-32, mihp-2, mks-3, mlc-2,
mnat-1, mocs-1, mod-1, mog-5, molo-1, mom-1, mpk-1, mppe-1, mps-3, mps-4, mpz-6, mre-11, mrp-4, mrp-8, mrpl-17, mrpl-30, mrpl-34, mrpl-35, mrps-11, mrps-17, mrps-18A, mrps-6, msa-1, msh-5, msh-6,
msp-3, msp-31, msp-33, msp-51, msp-53, msp-55, msp-59, msp-76, msp-79, msrp-7, mtd-1, mth-2, mtm-1, mtm-3, mtm-5, mtp-18, mtx-1, mxl-1, mxl-2, nab-1, nas-10, nas-15, nas-2, nas-22, nas-28,
nas-3, nas-38, ncbp-2, nceh-1, ncr-2, ncs-6, ncx-10, ncx-5, ndab-2, ndrr-1, ndrr-2, ndua-2, ndua-7, ndua-8, ndub-10, nduf-6, nduv-2, ndx-2, ndx-3, ndx-7, ned-8, nefr-1, neg-1, nekl-1, nep-12,
nep-16, nep-22, nep-4, nep-5, nep-9, nft-1, nfyb-1, nhr-1, nhr-114, nhr-12, nhr-124, nhr-129, nhr-130, nhr-132, nhr-137, nhr-149, nhr-156, nhr-171, nhr-178, nhr-181, nhr-185, nhr-189, nhr-198, nhr-212, nhr-220,
nhr-221, nhr-230, nhr-231, nhr-241, nhr-249, nhr-250, nhr-261, nhr-265, nhr-266, nhr-270, nhr-273, nhr-275, nhr-281, nhr-30, nhr-37, nhr-39, nhr-46, nhr-51, nhr-53, nhr-54, nhr-57, nhr-6, nhr-61, nhr-62, nhr-66,
nhr-67, nhr-81, nhr-84, nhr-94, nhx-2, nkb-3, nkcc-1, nlp-119, nlp-16, nlp-19, nlp-2, nlp-24, nlp-26, nlp-29, nlp-43, nlp-48, nlp-56, nlp-57, nlp-59, nlp-61, nlp-70, nlt-1, nmt-1, nmtn-1, nog-1,
npax-3, nphp-2, npp-1, npp-12, npp-2, npr-13, npr-29, npr-30, npr-38, npr-39, npr-41, npr-43, npr-45, npr-5, npr-6, nprl-2, nrde-4, nrf-5, nrx-1, nse-1, nsf-1, nspb-3, nspb-7, nspd-4, nspd-8,
nspe-6, nspg-13, nspg-14, nspg-3, nspg-4, nsph-1.1, nssp-14, nssp-25, nssp-3, nssp-41, nssp-46, nssp-58, nssp-66, nssp-81, nssp-82, nssp-84, ntl-2.1, ntr-2, numr-1, numr-2, nuo-4, oac-10, oac-16, oac-19, oac-21,
oac-32, oac-46, oac-53, obr-4, ocr-1, oct-2, odd-2, oga-1, oig-3, oig-4, oig-5, olrn-1, orc-4, osm-10, osm-11, osm-8, osta-3, ostb-1, otpl-5, otub-1, paa-1, pab-1, pab-2, paic-1, pals-17,
pals-39, paml-1, pamn-1, panl-3, pap-2, par-5, parp-1, pas-2, pax-3, paxt-1, pbs-3, pdcd-2, pde-3, pde-6, pdi-1, pdp-1, pei-1, pei-2, pek-1, pes-23, pes-8, pfk-1.2, pfkb-1.2, pgap-3, pgp-1,
pgp-12, pgph-2, phac-1, phdh-1, phf-31, phip-1, pho-1, pho-11, pho-4, picc-1, pid-4, pig-1, pigv-1, pigw-1, piki-1, pinn-4, pitp-1, pitr-5, pix-1, pkc-3, pkn-1, plep-1, plpp-1.1, pmp-5, pms-2,
polh-1, polq-1, poml-1, pos-1, ppm-1.A, ppm-2, pqe-1, pqn-53, pqn-54, pqn-68, pqn-73, pqn-84, pqn-89, pqn-92, pqn-96, praf-3, prdm-14, prdx-6, pri-2, prmt-4, prmt-6, prmt-9, prp-21, prx-1, prx-14,
prx-6, psa-3, psr-1, pssy-1, ptc-3, ptd-2, ptp-5.3, ptp-8, ptr-2, ptr-20, ptr-8, pud-2.1, pud-2.2, puf-3, puf-5, pugs-11, pugs-2, pugs-5, pugs-9, pup-3, pyc-1, pycr-1, pygl-1, pygo-1, pyp-1,
pyt-1, qars-1, R01E6.2, R01H2.2, R02D5.10, R02E4.3, R02F11.9, R02F2.5, R02F2.6, R04A9.3, R04D3.4, R05A10.5, R05C11.2, R05D3.8, R05H5.7, R06A10.3, R06B9.5, R07B7.2, R07E5.15, R07G3.7, R08A2.9, R08B4.3, R08C7.12, R08C7.8, R08D7.5,
R08E3.3, R08F11.1, R09A1.3, R09D1.14, R09E10.10, R09F10.1, R102.11, R102.3, R102.8, R105.1, R10D12.1, R10D12.7, R10E4.11, R10E8.1, R10E8.3, R10E8.5, R10F2.5, R11E3.1, R11F4.1, R11G1.7, R11H6.4, R12B2.7, R12C12.4, R12C12.8, R12E2.14,
R12G8.1, R13A1.1, R13A1.7, R13A5.7, R13H9.6, R144.3, R148.5, R160.2, R160.3, R31.2, R74.2, rab-1, rab-3, rab-30, rab-39, rab-6.2, rab-7, rab-8, rabi-1, rac-2, ram-2, ran-4, rbc-1, rbc-2, rbf-1,
rbm-22, rbm-25, rbx-1, rcan-1, rdl-1, rer-1, ret-1, rfc-2, rfl-1, rfp-1, rga-2, rgr-1, rgs-10, rgs-7, rhgf-1, rhy-1, ric-7, rig-1, rike-1, ril-1, riok-2, rip-1, rips-1, rle-1, rmd-1,
rmh-2, rnf-121, rnh-1.0, rnp-1, rnt-1, rpl-12, rpl-14, rpl-22, rpl-26, rpl-27, rpl-27A, rpl-31, rpl-32, rplp-1, rpn-13, rpn-7, rpn-9, rps-24, rps-3A, rsbp-1, rsd-2, rsf-1, rsl-24D1, rsp-2, samp-1,
sams-4, sams-5, sart-3, sas-4, sas-7, sax-7, scav-1, scav-3, scav-5, scl-19, scl-23, scl-27, scpr-1, scrm-7, scrt-1, sdz-11, sdz-18, sdz-21, sdz-25, sdz-27, sdz-7, sdz-8, seb-2, seb-3, sec-15,
sec-24.2, sec-61.B, sec-8, sek-5, sel-15, sel-5, sep-1, sesn-1, set-15, set-20, set-26, set-27, sftb-2, sfxn-1.1, sfxn-1.2, sgn-1, sgt-1, shc-3, shw-3, skp-1, skr-20, skr-6, slc-25A26, slc-36.2, slcr-46.1,
slcr-46.3, sma-6, smc-4, smd-1, smim-14, smrc-1, sms-1, sms-3, snb-5, snb-7, snf-10, snf-7, snf-9, snpc-3.3, snr-1, snr-7, snrp-3, snrp-40.2, snt-3, snt-5, sod-1, sol-2, somi-1, sop-3, sor-1,
sosi-1, spc-1, spch-3, spds-1, spe-11, spe-38, spe-42, spe-45, spe-47, spe-54, spe-55, spe-57, spi-1, spig-1, spig-10, spig-12, spig-17, spig-20, spig-7, spon-1, spp-11, spp-2, spp-22, spp-3, spp-6,
spr-3, sprp-4, sprr-2, spt-16, sptf-2, sptl-3, spv-1, sqv-6, sqv-7, sra-11, sra-18, sra-20, sra-21, sra-25, sra-28, sra-30, sra-35, sra-37, sra-38, sra-39, srab-16, srab-21, srab-24, srab-4, srb-19,
srbc-11, srbc-30, srbc-42, srbc-45, srbc-50, srbc-64, srbc-70, srbc-71, srbc-76, srbc-79, srbc-81, srd-23, srd-33, srd-35, srd-39, srd-42, srd-5, srd-54, srd-60, srd-70, srd-71, srd-72, srd-73, srdh-1, sre-14,
sre-15, sre-16, sre-21, sre-3, sre-31, sre-38, sre-55, sre-7, srg-19, srg-23, srg-29, srg-47, srg-59, srg-60, srg-64, srg-8, srh-100, srh-109, srh-115, srh-119, srh-128, srh-130, srh-15, srh-154, srh-166,
srh-174, srh-186, srh-190, srh-2, srh-21, srh-210, srh-213, srh-220, srh-236, srh-24, srh-240, srh-243, srh-247, srh-250, srh-252, srh-257, srh-268, srh-271, srh-277, srh-28, srh-282, srh-291, srh-3, srh-50, srh-55,
srh-7, sri-11, sri-15, sri-17, sri-27, sri-28, sri-32, sri-37, sri-5, sri-57, sri-66, srj-1, srj-19, srj-29, srj-44, srj-45, srj-50, srlf-1, srlf-10, srlf-2, srlf-30, srlf-9, srm-1, srm-4, sro-1,
srr-6, srsx-1, srsx-10, srsx-2, srsx-21, srsx-30, srsx-38, srsx-39, srsy-2, srt-26, srt-27, srt-28, srt-35, srt-67, sru-12, sru-17, sru-29, sru-30, sru-40, sru-7, srv-13, srv-19, srv-25, srv-26, srv-3,
srv-6, srw-102, srw-103, srw-122, srw-132, srw-14, srw-143, srw-144, srw-16, srw-17, srw-47, srw-66, srw-75, srw-94, srx-121, srx-131, srx-2, srx-21, srx-22, srx-26, srx-29, srx-31, srx-32, srx-39, srx-4,
srx-47, srx-5, srx-59, srx-68, srx-73, srx-93, srxa-10, srxa-13, srxa-14, srz-15, srz-25, srz-38, srz-53, srz-61, srz-72, srz-82, srz-91, srz-96, ssq-3, ssq-4, sss-2, sst-20, ssu-1, stam-1, stn-2,
sto-4, str-109, str-114, str-12, str-14, str-15, str-153, str-158, str-159, str-16, str-166, str-178, str-188, str-193, str-196, str-2, str-209, str-221, str-222, str-225, str-229, str-238, str-253, str-261, str-265,
str-3, str-7, str-71, str-76, str-8, str-81, str-90, strm-1, suds-3, sul-1, sulp-3, sup-17, sup-26, sur-5, swan-1, swip-10, swp-1, swsn-9, swt-4, swt-6, syd-9, syf-2, sygl-1, sysm-1, syx-18,
szy-20, T01B10.5, T01G5.6, T02B11.4, T02B11.6, T02C1.2, T02G5.15, T02G5.4, T02G6.11, T02H6.5, T02H6.7, T02H6.9, T03E6.8, T03F1.11, T03F6.6, T03F7.5, T03F7.7, T04A8.13, T04B8.1, T04B8.5, T04C10.3, T04C12.1, T04C9.1, T04D3.5, T04F3.3,
T04F8.3, T04G9.6, T04G9.7, T05A12.6, T05A7.6, T05B4.13, T05B9.1, T05C1.1, T05C12.1, T05C3.6, T05D4.2, T05E12.6, T05E12.8, T05G5.1, T05H10.4, T05H4.11, T06A10.2, T06A4.1, T06D8.9, T06G6.4, T07A5.1, T07A9.12, T07C12.10, T07D1.5, T07D4.2,
T07F10.5, T07H3.7, T07H3.8, T08B6.9, T08D10.5, T08D2.6, T08D2.8, T08G11.2, T09A5.15, T09E11.10, T10B5.8, T10D4.1, T10F2.2, T11B7.1, T11G6.4, T12B3.3, T12G3.4, T13C2.2, T13C5.9, T13F2.6, T13G4.7, T13H5.1, T14B4.8, T14G12.6, T15B12.2,
T15B7.14, T15D6.5, T15H9.4, T15H9.5, T16A1.5, T16A9.3, T19B4.5, T19C4.1, T19C4.5, T19D12.10, T19H5.4, T19H5.7, T20D3.11, T20D3.6, T20D4.10, T20D4.12, T20F5.6, T20F5.7, T20F5.8, T21C12.8, T22B2.1, T22B2.2, T22C8.6, T22F3.10, T22F3.11,
T22F7.1, T22F7.3, T23B12.6, T23B7.2, T23D5.3, T23E1.2, T23F11.4, T23F2.3, T23F6.2, T24A6.17, T24A6.20, T24C4.5, T24D1.3, T24D3.2, T24D8.6, T24E12.1, T24F1.4, T24G10.2, T24H10.5, T25B9.2, T25B9.4, T25B9.6, T25D1.2, T25D3.3, T25E12.16,
T25G12.1, T25G12.13, T25G12.2, T25G12.6, T26C11.2, T26C11.3, T26E3.6, T26E4.4, T26G10.3, T27E7.4, T27E7.9, T27E9.2, T28A11.4, T28A8.4, T28A8.8, T28B8.3, T28C12.2, T28D9.4, T28F4.4, T28H11.7, taf-11.3, taf-13, tag-131, tag-307, tag-343,
tag-65, tag-68, tasp-1, tat-3, tat-5, tbx-11, tbx-36, tcab-1, tdo-2, tebp-1, tebp-2, thum-3, tig-2, timp-1, tin-9.1, tir-1, tln-1, tmem-132, tmem-145, tmem-189, tmem-39, tns-1, toca-2, toe-1, tost-1,
tph-1, tppp-1, trap-3, tres-1, trk-1, trmt-10C.2, trpp-12, trpp-8, try-1, try-11, try-15, try-9, tsn-1, tsp-10, tsp-14, tsp-17, tsp-20, tsp-7, ttb-1, ttbk-4, ttbk-5, ttc-1, ttc-17, ttll-15, ttr-10,
ttr-2, ttr-22, ttr-23, ttr-29, ttr-30, ttr-31, ttr-42, ttr-47, ttr-54, ttr-56, ttr-9, ttx-1, ttx-3, tut-2, twk-1, twk-10, twk-13, twk-16, twk-22, twk-33, twk-44, twk-49, twk-6, txdc-12.1, txdc-9,
txt-1, txt-5, tyr-6, ubc-18, ubc-20, ubc-7, ubc-8, ubql-1, ubxn-5, ucr-2.1, ucr-2.3, ufd-3, ufm-1, uggt-2, ugt-21, ugt-22, ugt-29, ugt-37, ugt-39, ugt-51, ugt-52, ugt-54, ugt-55, ugt-64, ule-4,
unc-103, unc-108, unc-13, unc-15, unc-2, unc-24, unc-41, unc-49, unc-53, unc-55, unc-61, unc-62, unc-63, unc-73, unc-78, unc-79, unc-83, unc-85, unc-9, unc-93, unc-95, urm-1, usp-33, usp-4, vab-1,
vab-3, vab-7, ver-3, vet-2, VF13D12L.3, vha-1, vha-13, vha-18, vha-4, vhp-1, vit-2, vpr-1, vps-32.2, vrp-1, W01A8.8, W01B11.1, W01B6.4, W01C8.5, W02B12.13, W02B3.7, W02G9.10, W02H5.8, W03C9.1, W03C9.2, W03C9.5,
W03C9.6, W03D2.11, W03D8.2, W03D8.7, W03F9.11, W03F9.3, W03G1.5, W04A8.1, W04A8.2, W04D2.4, W04G3.13, W04H10.6, W05F2.6, W05H12.1, W06A11.1, W06A7.2, W06D11.5, W06G6.11, W06G6.20, W06H8.4, W07B8.4, W07G1.7, W08A12.2, W08D2.11, W08E3.4,
W08F4.3, W09B6.4, W09B7.1, W09C2.10, W09C2.8, W09C3.7, W09H1.1, W10C8.5, W10D9.2, W10G11.17, W10G11.4, wac-1.1, wbp-2, wdr-12, wdr-4, wdr-46, wdr-48, wdr-5.2, wdr-5.3, wdr-54, wdr-60, wht-3, wht-4, wnk-1, wshc-4,
xnd-1, xpb-1, xtr-2, xxxp-1, Y102A11A.5, Y105C5A.1273, Y105C5A.15, Y105C5B.1, Y105C5B.1418, Y105E8A.24, Y105E8A.27, Y106G6A.4, Y106G6D.3, Y106G6D.4, Y106G6G.6, Y106G6H.13, Y108F1.1, Y110A2AL.6, Y111B2A.27, Y113G7B.27, Y116A8C.24, Y116A8C.463, Y116A8C.467, Y116F11A.1, Y116F11B.13,
Y116F11B.2, Y119C1B.11, Y11D7A.5, Y17G7B.8, Y17G9A.3, Y19D10A.17, Y19D10A.6, Y19D10B.4, Y1A5A.1, Y20C6A.4, Y20F4.4, Y20F4.8, Y22F5A.11, Y23H5A.2, Y24D9A.5, Y24D9B.1, Y25C1A.2, Y25C1A.7, Y26D4A.5, Y32B12B.1, Y32G9A.10, Y32G9A.5, Y32H12A.7, Y37A1B.7, Y37D8A.16,
Y37D8A.19, Y37D8A.2, Y37D8A.25, Y37D8A.5, Y37E11AL.5, Y37F4.5, Y38C1AA.1, Y38C9B.3, Y38E10A.22, Y38E10A.8, Y38H6C.15, Y38H6C.20, Y38H6C.23, Y38H6C.24, Y38H6C.4, Y39A3CL.3, Y39A3CL.4, Y39B6A.1, Y39B6A.27, Y39B6A.41, Y39E4B.13, Y39G10AL.1, Y39G8B.10, Y39G8B.2, Y39H10B.3,
Y40C7B.4, Y40H7A.11, Y40H7A.2, Y40H7A.4, Y41C4A.11, Y41C4A.21, Y41D4B.17, Y41D4B.6, Y41E3.6, Y41G9A.10, Y41G9A.5, Y42A5A.3, Y42G9A.2, Y43B11AR.3, Y43C5B.2, Y43D4A.1, Y43D4A.3, Y43D4A.4, Y43F8B.14, Y43F8B.28, Y43F8B.9, Y43H11AL.1, Y44A6D.5, Y45F10B.3, Y45G5AL.1,
Y45G5AM.3, Y45G5AM.5, Y45G5AM.6, Y45G5AM.7, Y46D2A.1, Y46D2A.2, Y46E12BR.1, Y46G5A.36, Y46H3A.5, Y47C4A.1, Y47D3A.13, Y47D3B.12, Y47G6A.14, Y47G6A.21, Y47G6A.32, Y47G6A.33, Y47G6A.5, Y47G6A.7, Y47H9C.15, Y48C3A.5, Y48D7A.1, Y48G10A.2, Y48G1C.8, Y48G8AL.13, Y48G8AL.15,
Y48G8AR.2, Y49A10A.2, Y49E10.21, Y49F6B.8, Y49G5A.1, Y50D4C.5, Y50E8A.1, Y50E8A.10, Y50E8A.2, Y50E8A.5, Y50F7A.2, Y51F10.3, Y51H4A.13, Y51H4A.16, Y51H4A.25, Y51H7C.1, Y51H7C.12, Y51H7C.13, Y51H7C.8, Y53C10A.6, Y53C12A.7, Y53C12A.8, Y53F4B.36, Y54E2A.10, Y54E2A.8,
Y54F10BM.20, Y54F10BM.6, Y54G11A.2, Y54G11A.3, Y54G11A.7, Y54G2A.12, Y54G2A.15, Y54G2A.16, Y54G2A.24, Y54G2A.44, Y54G2A.52, Y54G2A.73, Y55B1BL.1, Y55F3AM.11, Y55F3BL.4, Y57A10A.2, Y57A10A.4, Y57A10A.5, Y57E12B.1, Y57G11B.6, Y57G11C.1131, Y57G11C.41, Y57G11C.5, Y57G11C.7, Y57G7A.5,
Y58A7A.4, Y59A8B.24, Y59E1B.2, Y59E9AR.7, Y5H2A.1, Y60A3A.16, Y60A9A.1, Y60C6A.2, Y62E10A.3, Y62F5A.10, Y64G10A.2, Y65B4A.2, Y65B4A.7, Y65B4BL.1, Y65B4BL.7, Y66D12A.1, Y66D12A.13, Y66D12A.24, Y67A6A.1, Y67D8C.2, Y67D8C.6, Y68A4A.13, Y69A2AR.18, Y69A2AR.24, Y6B3B.3,
Y6D1A.1, Y6E2A.10, Y6G8.6, Y70C5A.3, Y70C5C.1, Y71A12B.8, Y71F9AL.1, Y71F9AR.2, Y71F9B.14, Y71F9B.6, Y71F9B.9, Y71G12B.23, Y71G12B.31, Y71G12B.38, Y71H2AM.12, Y71H2AM.6, Y71H2B.2, Y71H2B.5, Y73B3A.21, Y73B3A.7, Y73B6BL.12, Y73B6BL.20, Y73B6BL.22, Y73B6BL.27, Y73B6BL.31,
Y73E7A.8, Y73F4A.2, Y73F4A.3, Y73F8A.20, Y73F8A.23, Y73F8A.26, Y75B12A.2, Y75B12B.10, Y75B12B.3, Y75B7AR.1, Y75B8A.10, Y75B8A.18, Y75B8A.19, Y75B8A.8, Y77E11A.7, Y79H2A.2, Y80D4G.1, Y81B9A.3, Y81B9A.4, Y81G3A.6, Y82E9BL.6, Y82E9BR.22, Y82E9BR.8, Y87G2A.1, Y87G2A.18,
Y92H12BL.5, Y94H6A.2, Y95B8A.4, Y97E10AR.2, Y97E10AR.6, Y9C9A.5, yars-1, ykt-6, ZC132.3, ZC190.7, ZC196.3, ZC204.17, ZC204.6, ZC239.3, ZC250.2, ZC262.2, ZC317.2, ZC395.11, ZC395.5, ZC404.1, ZC404.15, ZC404.7, ZC412.10, ZC434.8, ZC449.1,
ZC477.7, ZC581.3, ZC581.7, ZC84.1, ZC84.6, ZC84.7, zen-4, zer-1, zfp-1, zhp-3, zig-1, zig-5, zig-8, zip-11, zip-4, zip-5, zipt-2.1, zipt-3, zipt-7.2, ZK1053.4, ZK1053.7, ZK1055.4, ZK1055.7, ZK112.4, ZK1128.7,
ZK1193.4, ZK1248.20, ZK1248.5, ZK1307.4, ZK154.4, ZK154.5, ZK185.2, ZK228.10, ZK328.6, ZK353.2, ZK354.2, ZK381.58, ZK402.2, ZK418.13, ZK418.5, ZK430.5, ZK507.1, ZK507.3, ZK512.7, ZK546.7, ZK550.6, ZK563.2, ZK593.2, ZK596.2, ZK6.8,
ZK616.1, ZK632.14, ZK637.14, ZK666.4, ZK666.8, ZK686.5, ZK688.12, ZK757.10, ZK757.2, ZK792.4, ZK795.2, ZK795.3, ZK813.3, ZK813.4, ZK822.10, ZK822.9, ZK829.7, ZK84.5, ZK849.1, ZK849.6, ZK863.8, ZK892.3, ZK899.3, ZK899.5, ZK930.5,
ZK930.7, ZK973.1, ZK973.11, zmp-2, zmp-3, znf-474, znf-706, ztf-1, ztf-15, ztf-16, ztf-2, ztf-7, zzz-1

Transcription factor: egl-38 (Paired box protein 5 homolog)
